Compounds and their targets, Probes & Drugs
Organism: Homo sapiens

PD194156: FABH (inhibitor; covalent)
PD195012: FABH (inhibitor; covalent)
Corylin: FABI (biochemical pActivity 4.23)
PD007446: FABI (biochemical pActivity 4.86); INHA (inhibitor)
PD179900: FABI (biochemical pActivity 5.16)
PD006834: FABI (biochemical pActivity 5.17)
PD217209: FABI (biochemical pActivity 5.22)
PD008394: FABI (biochemical pActivity 5.62)
PD005381: FABI (biochemical pActivity 6.19)
PD182516: FABI (biochemical pActivity 6.32)
PD179698: FABI (biochemical pActivity 6.36)
PD181612: FABI (biochemical pActivity 6.36)
PD179870: FABI (biochemical pActivity 6.44)
PD179697: FABI (biochemical pActivity 6.54)
PD181614: FABI (biochemical pActivity 6.64)
PD182525: FABI (biochemical pActivity 6.66)
PD179704: FABI (biochemical pActivity 6.68)
PD179702: FABI (biochemical pActivity 6.7)
PD181616: FABI (biochemical pActivity 6.72)
PD179700: FABI (biochemical pActivity 6.75)
PD182526: FABI (biochemical pActivity 6.75)
PD181617: FABI (biochemical pActivity 6.85)
Indole Naphthyridinone: FABI (biochemical pActivity 6.89); INHA (inhibitor)
PD179701: FABI (biochemical pActivity 6.92)
PD181319: FABI (biochemical pActivity 6.92)
PD006544: FABI (biochemical pActivity 6.96)
PD179699: FABI (biochemical pActivity 6.96)
PD179703: FABI (biochemical pActivity 7.12); INHA (biochemical pActivity 7.68)
PD182494: FABI (biochemical pActivity 7.15); INHA (biochemical pActivity 7.29)
PD095997: FABI (biochemical pActivity 7.25)
PD181613: FABI (biochemical pActivity 7.31)
PD181615: FABI (biochemical pActivity 7.42)
o-Phenoxyphenol: FABI (biochemical pActivity 7.72)
WAY-339896: FABI (cellular pActivity 4.12)
PD230954: FABI (cellular pActivity 6.06)
PD227547: FABI (cellular pActivity 6.2)
PD227646: FABI (cellular pActivity 6.25)
AFN-1252: FABI (inhibitor; biochemical pActivity 7.46; drug target)
Nilofabicin: FABI (inhibitor; biochemical pActivity 7.71; drug target)
Afabicin: FABI (inhibitor; drug target)
